Organism: Homo sapiens
Source: miEAA, miRTarBase mature

microRNAs (3):
- hsa-miR-193b-3p
- hsa-miR-615-3p
- hsa-miR-92a-3p

microRNA set: HEATR6
